# adcy5

Organism: Homo sapiens
Source: Harmonizome dataset GeneRIF Biological Term Annotations
Set type: biological term
Association: gene-biological term associations from literature-supported statements describing functions of genes
Measurement: association by literature curation

adenylate cyclase 5. This gene encodes a member of the membrane-bound adenylyl cyclase enzymes. Adenylyl cyclases mediate G protein-coupled receptor signaling through the synthesis of the second messenger cAMP. Activity of the encoded protein is stimulated by the Gs alpha subunit of G protein-coupled receptors and is inhibited by protein kinase A, calcium and Gi alpha subunits. Single nucleotide polymorphisms in this gene may be associated with low birth weight and type 2 diabetes. Alternatively spliced transcript variants that encode different isoforms have been observed for this gene. [provided by RefSeq, Dec 2010] (NCBI Entrez Gene Database, 111)

Genes (10):
ADCY5, CCNL1, CDKAL1, GCKR, GIPR, GLIS3, HHEX, INS, MADD, VPS13C
